PMC6781638 F4
Homo sapiens, Enrichr library PFOCR Pathways 2023

Study: PMC6781638
Set type: genes read from a pathway figure of a published paper
Resource: https://pfocr.wikipathways.org/

Genes (183):
A2M, ADAMTSL3, ADCY5, ADORA2A, AKT1, APAF1, APOC3, APOE, APOL2, APOL4, APOL8, APP, ARFGAP1, BDNF, C3, CACNB2, CASP3, CASP9, CFI, CLCN3, CNTN4, COMT, COX6B1, COX6B2, COX6C,
COX6C2, COX7B, COX7B2, COX7C, COX8C, COXFA4, COXFA4L2, CUL3, CYC1, CYCS, DAO, DISC1, DPYD, DRD1, DRD2, DRD4, DTNBP1, EPC2, ETF1, FCGBP, FES, GIGYF2, GNAI1, GNAI2, GNAI3,
GNAL, GPR37, GRM3, HCN1, HTR2A, HTRA2, LAMA4, LRRK2, MAD1L1, MCAM, MLH1, MT-ATP6, MT-ATP8, MT-CO1, MT-CO2, MT-CO3, MT-CYB, MT-ND1, MT-ND2, MT-ND3, MT-ND4, MT-ND4L, MT-ND5, MT-ND6, NAB2,
NDUFA1, NDUFA10, NDUFA11, NDUFA11B, NDUFA12, NDUFA13, NDUFA2, NDUFA3, NDUFA6, NDUFA7, NDUFA9, NDUFAB1, NDUFAB1-PS, NDUFB1, NDUFB10, NDUFB11, NDUFB2, NDUFB3, NDUFB4, NDUFB4B, NDUFB4C, NDUFB6, NDUFB7, NDUFB8, NDUFB9,
NDUFC1, NDUFC2, NDUFS1, NDUFS2, NDUFS3, NDUFS4, NDUFS5, NDUFS6, NDUFS6B, NDUFS7, NDUFS8, NDUFV1, NDUFV2, NDUFV3, NFATC3, NLGN4X, NOTCH4, NRG1, NRGN, PAK6, PALS2, PARK7, PINK1, PPIF, PPP3CC,
PRKACA, PRKACB, PRKACG, PRKD1, PRRG2, PTGIS, RAB3A, RERE, RGS4, RGS6, RTN4R, SATB2, SDHA, SDHC, SDHD, SHANK3, SHMT2, SLC18A1, SLC18A2, SLC1A1, SLC25A4, SLC25A6, SNAP91, SNCA, SNCAIP,
SRPK2, STAG1, SYN2, TCF4, TMTC1, TNF, UBA1, UBA7, UBB, UBE2G1, UBE2G2, UBE2J1, UBE2J2, UBE2L3, UBE2L6, UBQLN1, UCHL1, UQCR10, UQCR11, UQCRB, UQCRC1, UQCRFS1, UQCRH, UQCRH-PS1, UQCRQ,
VDAC1, VDAC2, VDAC3, VIPR2, VRK2, ZDHHC8, ZFP536, ZNF536
